Organism: Sus scrofa
Source: Gene Ontology annotations
Aspect: biological process
Evidence codes: IEA electronic annotation

Genes annotated directly: involved in, IEA (8):
CHST10, CHST11, CHST12, CHST13, CHST14, CHST8, CHST9, NANS

Further genes annotated to more specific terms (53):
- A0A8D1QC55
- ACADM (acyl-CoA dehydrogenase medium chain)
- AGL (amylo-alpha-1, 6-glucosidase, 4-alpha-glucanotransferase)
- AKR1A1 (aldo-keto reductase family 1 member A1)
- AKR1B1 (aldo-keto reductase family 1 member B)
- B3GALNT1 (beta-1,3-N-acetylgalactosaminyltransferase 1)
- B3GALT1 (beta-1,3-galactosyltransferase 1)
- CHST15
- CRTC2 (CREB regulated transcription coactivator 2)
- CRY1 (cryptochrome circadian regulator 1)
- EPM2A (EPM2A glucan phosphatase, laforin)
- EXT1 (exostosin glycosyltransferase 1)
- FBP1 (fructose-bisphosphatase 1)
- FBP2 (fructose-bisphosphatase 2)
- FUT1 (fucosyltransferase 1 (H blood group))
- FUT9 (fucosyltransferase 9)
- G6PC1 (glucose-6-phosphatase catalytic subunit 1)
- G6PC2 (glucose-6-phosphatase catalytic subunit 2)
- G6PC3 (glucose-6-phosphatase catalytic subunit 3)
- GBE1 (1,4-alpha-glucan branching enzyme 1)
- GOT1 (glutamic-oxaloacetic transaminase 1)
- GPI (glucose-6-phosphate isomerase)
- GULO (gulonolactone (L-) oxidase)
- GYG1 (glycogenin 1)
- GYG2 (glycogenin 2)
- GYS1 (glycogen synthase 1)
- GYS2 (glycogen synthase 2)
- HAS1 (hyaluronan synthase 1)
- HAS2 (hyaluronan synthase 2)
- LALBA (lactalbumin alpha)
- MDH2 (malate dehydrogenase 2)
- MGAT2 (alpha-1,6-mannosyl-glycoprotein 2-beta-N-acetylglucosaminyltransferase)
- MPDU1 (mannose-P-dolichol utilization defect 1)
- NR1D1 (nuclear receptor subfamily 1 group D member 1)
- PC (pyruvate carboxylase)
- PCK1 (phosphoenolpyruvate carboxykinase 1)
- PCK2 (phosphoenolpyruvate carboxykinase 2, mitochondrial)
- PGAM1 (phosphoglycerate mutase 1)
- PGK1 (phosphoglycerate kinase 1)
- PGK2 (phosphoglycerate kinase 2)
- PGM2 (phosphoglucomutase 2)
- PGP (phosphoglycolate phosphatase)
- PPARGC1A (PPARG coactivator 1 alpha)
- PPP1R3C (protein phosphatase 1 regulatory subunit 3C)
- RBP4 (retinol binding protein 4)
- RGN (regucalcin)
- SLC25A13 (solute carrier family 25 member 13)
- SLC37A4 (solute carrier family 37 member 4)
- SORD (sorbitol dehydrogenase)
- ST3GAL2 (ST3 beta-galactoside alpha-2,3-sialyltransferase 2)
- ST6GALNAC1 (ST6 N-acetylgalactosaminide alpha-2,6-sialyltransferase 1)
- TPI1 (triosephosphate isomerase 1)
- UGP2 (UDP-glucose pyrophosphorylase 2)

GO term: carbohydrate biosynthetic process
The chemical reactions and pathways resulting in the formation of carbohydrates, any of a group of organic compounds based of the general formula Cx(H2O)y.
Identifier: GO:0016051
Synonyms: anabolic carbohydrate metabolic process; anabolic carbohydrate metabolism; carbohydrate anabolism; carbohydrate biosynthesis; carbohydrate formation; carbohydrate synthesis
Parent terms: is a carbohydrate metabolic process; is a biosynthetic process
Child terms with annotated genes: polysaccharide biosynthetic process (15); oligosaccharide biosynthetic process (10); alditol biosynthetic process (2); monosaccharide biosynthetic process (27)
